Compounds and their targets, Probes & Drugs
Organism: Homo sapiens

PD137965: JAK3 (covalent)
PD234713: JAK3 (covalent)
PD234728: JAK3 (covalent)
PD136944: JAK3 (covalent; biochemical pActivity 5.12)
PD234727: JAK3 (covalent; biochemical pActivity 5.32)
PD169549: JAK3 (covalent; biochemical pActivity 5.4)
PD136949: JAK3 (covalent; biochemical pActivity 5.69)
PD169555: JAK3 (covalent; biochemical pActivity 5.75)
PD234714: JAK3 (covalent; biochemical pActivity 5.84)
PD234718: JAK3 (covalent; biochemical pActivity 5.89)
PD169550: JAK3 (covalent; biochemical pActivity 6.05)
PD169551: JAK3 (covalent; biochemical pActivity 6.06)
PD136941: JAK3 (covalent; biochemical pActivity 6.14)
PD169565: JAK3 (covalent; biochemical pActivity 6.22); JAK2 (biochemical pActivity 5.59)
PD137961: JAK3 (covalent; biochemical pActivity 6.24)
PD137968: JAK3 (covalent; biochemical pActivity 6.26; cellular pActivity 6.26)
PD136940: JAK3 (covalent; biochemical pActivity 6.33)
PD137967: JAK3 (covalent; biochemical pActivity 6.33; cellular pActivity 6.33)
PD136943: JAK3 (covalent; biochemical pActivity 6.35)
PD137959: JAK3 (covalent; biochemical pActivity 6.43)
PD169560: JAK3 (covalent; biochemical pActivity 6.52); JAK1 (biochemical pActivity 6.18); JAK2 (biochemical pActivity 5.65)
PD169587: JAK3 (covalent; biochemical pActivity 6.6); JAK1 (biochemical pActivity 5.84); JAK2 (biochemical pActivity 6.51)
PD169581: JAK3 (covalent; biochemical pActivity 6.61); JAK1 (biochemical pActivity 5.81); JAK2 (biochemical pActivity 5.94)
PD169530: JAK3 (covalent; biochemical pActivity 6.63)
PD137966: JAK3 (covalent; biochemical pActivity 6.65; cellular pActivity 6.65)
PD137956: JAK3 (covalent; biochemical pActivity 6.69)
PD169523: JAK3 (covalent; biochemical pActivity 6.7)
PD169562: JAK3 (covalent; biochemical pActivity 6.74); JAK1 (biochemical pActivity 5.96); JAK2 (biochemical pActivity 5.69)
PD169556: JAK3 (covalent; biochemical pActivity 6.78)
PD136939: JAK3 (covalent; biochemical pActivity 6.84)
PD169573: JAK3 (covalent; biochemical pActivity 6.84); JAK1 (biochemical pActivity 6.07)
PD169564: JAK3 (covalent; biochemical pActivity 6.86); JAK1 (biochemical pActivity 6.08)
PD137958: JAK3 (covalent; biochemical pActivity 6.89)
PD169543: JAK3 (covalent; biochemical pActivity 6.94)
PD169541: JAK3 (covalent; biochemical pActivity 6.98)
PD169561: JAK3 (covalent; biochemical pActivity 7.0); JAK1 (biochemical pActivity 6.25); JAK2 (biochemical pActivity 5.54)
PD169593: JAK3 (covalent; biochemical pActivity 7.0); JAK2 (biochemical pActivity 5.67); JAK1 (biochemical pActivity 6.49)
PD169554: JAK3 (covalent; biochemical pActivity 7.05)
PD234729: JAK3 (covalent; biochemical pActivity 7.14)
PD169547: JAK3 (covalent; biochemical pActivity 7.15)
